# microtubule minus-end binding

Organism: Sus scrofa
Source: Gene Ontology annotations
Aspect: molecular function
Evidence codes: IBA biological aspect of ancestor; IEA electronic annotation

Binding to the minus end of a microtubule.

Genes annotated directly (7):
- HAUS7 (HAUS augmin like complex subunit 7): enables, IBA
- TUBGCP3 (tubulin gamma complex component 3): contributes to, IBA
- TUBGCP6 (tubulin gamma complex component 6): contributes to, IBA
- HAUS4 (HAUS augmin like complex subunit 4): enables, IBA
- NUMA1 (nuclear mitotic apparatus protein 1): enables, IBA; IEA
- TUBGCP5 (tubulin gamma complex component 5): contributes to, IBA
- CAMSAP2 (calmodulin regulated spectrin associated protein family member 2): enables, IEA

Identifier: GO:0051011
Parent terms: is a microtubule binding
